Organism: Homo sapiens
Source: Enrichr library Rummagene transcription factors
Set type: gene sets mined from supplementary tables of open-access papers
Resource: https://rummagene.com/

Genes (20):
- ATF6 (activating transcription factor 6)
- SREBF1 (sterol regulatory element binding transcription factor 1)
- REPIN1 (replication initiator 1)
- PAX2 (paired box 2)
- EGR1 (early growth response 1)
- EGR3 (early growth response 3)
- GTF3A (general transcription factor IIIA)
- EGR2 (early growth response 2)
- PATZ1 (POZ/BTB and AT hook containing zinc finger 1)
- PAX5 (paired box 5)
- TP53 (tumor protein p53)
- YY1 (YY1 transcription factor)
- ELK1 (ETS transcription factor ELK1)
- SP1 (Sp1 transcription factor)
- XBP1 (X-box binding protein 1)
- REST (RE1 silencing transcription factor)
- STAT1 (signal transducer and activator of transcription 1)
- ARNT (aryl hydrocarbon receptor nuclear translocator)
- STAT3 (signal transducer and activator of transcription 3)
- RFX1 (regulatory factor X1)

Gene set: PMC3089461-supp Gkq1313 nar-02376-m-2010-File010.xls-Table S10-Significantly Co-Enriched Transcription Factors With E2F4 E2F4
Study: PMC3089461
